Set: eda
Species: Homo sapiens
Database: Harmonizome dataset GeneRIF Biological Term Annotations
Description: ectodysplasin A. The protein encoded by this gene is a type II membrane protein that can be cleaved by furin to produce a secreted form. The encoded protein, which belongs to the tumor necrosis factor family, acts as a homotrimer and may be involved in cell-cell signaling during the development of ectodermal organs. Defects in this gene are a cause of ectodermal dysplasia, anhidrotic, which is also known as X-linked hypohidrotic ectodermal dysplasia. Several transcript variants encoding many different isoforms have been found for this gene. [provided by RefSeq, Jul 2008] (NCBI Entrez Gene Database, 1896)
Set type: biological term
Association: gene-biological term associations from literature-supported statements describing functions of genes
Measurement: association by literature curation

Genes (15):
- TGFA (transforming growth factor alpha)
- FN1 (fibronectin 1)
- SPRY2 (sprouty RTK signaling antagonist 2)
- MSX1 (msh homeobox 1)
- TIMP1 (TIMP metallopeptidase inhibitor 1)
- EDAR (ectodysplasin A receptor)
- PAX9 (paired box 9)
- MMP9 (matrix metallopeptidase 9)
- TNC (tenascin C)
- TGFBR2 (transforming growth factor beta receptor 2)
- AXIN2 (axin 2)
- TLR4 (toll like receptor 4)
- EDA (ectodysplasin A)
- SPRY4 (sprouty RTK signaling antagonist 4)
- WNT10A (Wnt family member 10A)
